PD179789
Homo sapiens, Probes & Drugs

Targets (4):
- ADORA2B (adenosine A2b receptor): cellular pActivity 5.9
- ADORA3 (adenosine A3 receptor): cellular pActivity 6.44
- ADORA2A (adenosine A2a receptor): cellular pActivity 5.85
- ADORA1 (adenosine A1 receptor): cellular pActivity 5.74
